Organism: Homo sapiens
Source: ChEA3 tissue library, ovary
Content: genes co-expressed with the factor in samples of this tissue

Co-expressed genes (300):
DDX11L2, CCDC102A, MAN2A2, CCER2, IKZF4, NLRX1, ADGRE5, AC017081.2, SLC39A7, STK11, RP11-299L17.1, FAM86LP, TMEM8B, ZDHHC18, AC012513.4, PRELID1, B4GALT7, MEX3B, EEF1B2P3, EP400, RP11-514O12.4, WDR62, FBXL14, MCM3AP, GALNS,
GRK6, CTD-2022H16.3, MAMDC4, PTMS, AC018738.2, ZNF276, WDR24, RP11-449H3.3, RP11-445P17.6, NDUFB4P3, ACACB, FTH1P21, CNNM3, RP11-57C19.6, PCNX3, RP13-15M17.1, OR7M1P, CTA-331F8.1, MTMR9LP, AMBRA1, NDUFB4P2, ANKRD52, PRKCZ, TIMM8AP1, MIB2,
CHCHD3P1, RP1-313L4.4, CTD-2666L21.2, DNAJC5, TMEM201, RP11-432M8.12, RP11-20O24.4, HCFC1, RPS17P5, RP11-52B19.1, HSPA12B, TPM3P1, TESK1, OLA1P1, MTX1LP, RP11-350E12.5, RPL32P31, FUNDC2P2, RPS3AP15, KIF7, SETD1A, OR6K1P, NDUFB4P12, PRSS53, SNAPC4,
RP11-343C2.9, RP11-204K16.1, RP11-297K7.1, XAB2, RP11-73B8.2, DMWD, SUMO2P4, SYNM, RP11-302B13.1, LGALS12, AC009302.2, PPP1R9B, RP11-483K5.2, BRD7P5, CTC-512J14.5, ACAP3, AC015849.14, SART1, NEURL4, DUS3L, INTS1, SDF2L1, RPS4XP9, KRT8P19, CLCNKA,
RPL29P22, TECPR1, RP11-421N8.1, AKT1, UBE2O, MTATP6P2, RPSAP61, OMP, AKR1C7P, LINC02694, NELFB, RP11-216N21.2, IGKV2D-24, HNRNPA1L3, ATP13A1, CCNF, ABCA2, RP11-321E2.6, TTC24, CCNJP2, GS1-111G14.1, NMRK2, THAP11, BRPF1, NPM1P31,
WDR97, CCDC85C, MRPS21P7, LRPAP1, GORASP1, EIF4H, P2RY11, CH17-184J24.1, GARIN6, NPM1P9, C10orf62, NPEPL1, ZBED4, TAF1C, SPATA20, ABCB8, GPR25, SGSM2, LETM1, DNAAF5, RP11-7D5.2, CELF6, UHRF1, ZBTB45, NACAP8,
TMEM121B, CTB-14A14.1, FAAP100, ACTL10, EME2, PCDHA14, TOP1MT, DVL3, P3H1, RP13-128O4.3, SCYL1, TMPPE, SBF1, TELO2, TBCD, AC108479.2, FZR1, ANAPC2, RP3-342P20.2, CHTF18, ACTR1B, FAM219A, APOBEC3F, GOLGA5P1, MAU2,
CPNE1, RPS24P13, ODAD3, ZSCAN25, SEPHS1P4, FBN3, CDK10, GPER1, TCF3, CH17-124M20.1, TRIM46, ORMDL3, DDX12P, RXRA, WFS1, RP3-445O10.1, RNF26, D2HGDH, CLDN5, WDR6, POLR2D, NOTCH3, AC005740.3, PCDHA1, GMPPB,
TNK2, BICD2, SPG7, OR2W2P, MTSS2, RPS26P6, GIT1, ABC13-48559800H2.1, PTDSS2, TTYH3, TSC2, ABCC1, ARFGAP1, CH507-42P11.1, AP3D1, EWSR1, EDC4, GPR148, RP11-291O7.1, USF2, GOLGA2P5, ABHD8, GAK, AGAP9, KDM4B,
GGA2, HMGXB3, GMEB2, ODF2, EIF1AXP1, CALM2P2, CAMTA2, TERF2, LRRC56, RP11-795J1.2, FAM86FP, SSPOP, OR2A1, ZNF497, ANKRD54, LRP3, RP11-384K6.6, KLC1, NPHP4, TLE5, RP5-867C24.1, AC090498.1, ADAMTS10, ELL, AC107983.4,
GPR137, NELFE, HNRNPA1P23, TAB1, ADGRA2, RNF44, CXXC1, NCOR2, KMT2D, FUS, REXO1, RPH3AL, RP11-113C12.4, PHRF1, RPTOR, TNRC18P2, KRT42P, KLC2, TIMM29, NDOR1, KIAA2013, CSK, BTBD2, DCAF15, SLC12A9,
RP13-726E6.2, CAND2, SOX13, NOP9, KCTD2, BRF1, CROCC, RABL6, CNTFR, SRCAP, CRAMP1, ITPR3, CROCCP2, APBB2, MROH2A, FAM86HP, SLC13A4, TCEA2, NOTCH1, RP5-877J2.1, FOXL2NB, LLGL1, AP2A1, TNFSF13B, PNPLA6

Transcription factor: ZNF778 (zinc finger protein 778)
